Relations of Homo sapiens ERICH5 in MSigDB transcription factor motif sets, through Pathway Commons

ERICH5 has its expression controlled by DBP.